microRNA set: P05916 Opioid prodynorphin pathway
Species: Mus musculus
Database: miEAA, miRWalk Pathways mature

microRNAs (3):
- mmu-miR-124-3p
- mmu-miR-24-3p
- mmu-miR-425-5p
